# dATP metabolic process

Organism: Rattus norvegicus
Source: Gene Ontology annotations
Aspect: biological process
Evidence codes: IDA direct assay; IMP mutant phenotype

The chemical reactions and pathways involving dATP, deoxyadenosine triphosphate (2'-deoxyadenosine 5'-triphosphate).

Genes annotated directly (4):
- Oga (O-GlcNAcase): involved in, IMP PMID:17573462
- Ak2 (adenylate kinase 2): involved in, IDA PMID:5010295
- Ak3 (adenylate kinase 3): involved in, IDA PMID:5010295
- Guk1 (guanylate kinase 1): involved in, IDA PMID:4307347

Further genes annotated to more specific terms (3):
- Ada (adenosine deaminase)
- Adk (adenosine kinase)
- Samhd1 (SAM and HD domain containing deoxynucleoside triphosphate triphosphohydrolase 1)

Identifier: GO:0046060
Synonyms: dATP metabolism
Parent terms: is a purine deoxyribonucleotide metabolic process; is a deoxyribonucleoside triphosphate metabolic process; is a purine deoxyribonucleoside triphosphate metabolic process
Child terms with annotated genes: dATP biosynthetic process (1); dATP catabolic process (2)
